GO term: ABC-type glycerol-3-phosphate transporter activity
Species: Escherichia coli K-12
Database: Gene Ontology annotations
Description: Enables the transfer of a solute or solutes from one side of a membrane to the other according to the reaction: ATP + H2O + glycerol-3-phosphate(out) = ADP + phosphate + glycerol-3-phosphate(in).
Identifier: GO:0015430
Synonyms: ABC-type glycerol 3-phosphate transporter; glycerol-3-phosphate ABC transporter
Parent terms: is a glycerol-3-phosphate transmembrane transporter activity; is a ABC-type transporter activity
Aspect: molecular function
Evidence codes: IDA direct assay; IEA electronic annotation

Genes annotated directly (1):
- ugpC (sn-glycerol 3-phosphate ABC transporter ATP binding subunit): enables, IDA PMID:23013274; IEA

Complexes and other annotated entities (1):
- sn-glycerol-3-phosphate ABC transporter complex: enables, IDA PMID:23013274
